Organism: Rattus norvegicus
Source: Gene Ontology annotations
Aspect: biological process
Evidence codes: IEA electronic annotation; IEP expression pattern; ISO sequence orthology

Genes annotated directly (5):
- Ccr4 (C-C motif chemokine receptor 4): acts upstream of or within, ISO
- Foxp3 (forkhead box P3): acts upstream of or within, ISO
- C3 (complement C3): involved in, IEP PMID:16555329
- Aire (autoimmune regulator): involved in, IEA
- Lilrb4 (leukocyte immunoglobulin like receptor B4): involved in, ISO

Further genes annotated to more specific terms (17):
Lyn Havcr2 Foxj1 Prdm16 Lgals5 Xkr8 Acod1 RT1-M3-1 Tgfb1 Icos RT1-A1 Cdr2 C3ar1 Zbtb46 Rorc Tnfaip3 RT1-A2

GO term: tolerance induction
A process that directly activates any of the steps required for tolerance, a physiologic state in which the immune system does not react destructively against the components of an organism that harbors it or against antigens that are introduced to it.
Identifier: GO:0002507
Parent terms: is a immune system process; part of immune system development
Child terms with annotated genes: lymphocyte anergy (1); tolerance induction dependent upon immune response (6); central tolerance induction (2); tolerance induction to self antigen (5); B cell tolerance induction (1); T cell tolerance induction (4); natural killer cell tolerance induction (3); tolerance induction to lipopolysaccharide (2)
